Organism: Homo sapiens
Source: Harmonizome dataset GO Biological Process Annotations 2025
Set type: biological process
Association: gene-biological process associations from curated gene annotations
Measurement: association by literature curation

Genes (12):
ALDH9A1, ACADL, CPT2, SHMT1, CPT1B, CPT1C, TMLHE, ACADM, BBOX1, CROT, CRAT, CPT1A

Set: carnitine metabolic process
The chemical reactions and pathways involving carnitine (hydroxy-trimethyl aminobutyric acid), a compound that participates in the transfer of acyl groups across the inner mitochondrial membrane. (Gene Ontology, GO_0009437)
Link: http://amigo.geneontology.org/amigo/term/GO:0009437
